GO term: tissue development
Species: Gallus gallus
Database: Gene Ontology annotations
Description: The process whose specific outcome is the progression of a tissue over time, from its formation to the mature structure.
Identifier: GO:0009888
Synonyms: histogenesis
Parent terms: is a anatomical structure development
Child terms with annotated genes: trabecular meshwork development (1); ectoderm development (3); endoderm development (31); mesoderm development (30); epidermis development (73); biomineral tissue development (27); mucosa-associated lymphoid tissue development (2); bone marrow development (4); tissue morphogenesis (209); lateral line development (1); epithelium development (364); mesenchyme development (97); muscle tissue development (112); connective tissue development (74); ganglion development (15); cardiac jelly development (3)
Aspect: biological process
Further genes annotated only to more specific terms: 590
Evidence codes: IBA biological aspect of ancestor; IEA electronic annotation; IMP mutant phenotype

Genes annotated directly (1):
- SHH (sonic hedgehog): involved in, IMP (occurs in ventral part of optic cup) PMID:11336495

Genes annotated directly: involved in, IEA (38):
- ACVR1B (activin A receptor type 1B)
- ACVR1C (activin A receptor type 1C)
- ACVRL1 (activin A receptor like type 1)
- ANXA1 (annexin A1)
- ANXA10 (annexin A10)
- ANXA11 (annexin A11)
- ANXA13 (annexin A13)
- ANXA2 (annexin A2)
- ANXA6 (annexin A6)
- ANXA7 (annexin A7)
- ANXA8L1 (annexin A8-like 1)
- ATVR1 (serine/threonine-protein kinase receptor)
- BMPR1A (bone morphogenetic protein receptor type 1A)
- BMPR1B (bone morphogenetic protein receptor type 1B)
- BMPR2 (bone morphogenetic protein receptor type 2)
- CCM2 (CCM2 scaffolding protein)
- CCM2L (CCM2 like scaffolding protein)
- CER1 (cerberus 1, DAN family BMP antagonist)
- COL12A1 (collagen type XII alpha 1 chain)
- COL6A1 (collagen type VI alpha 1 chain)
- DHCR24 (24-dehydrocholesterol reductase)
- GSC (goosecoid homeobox)
- KLHL12 (kelch like family member 12)
- LMO4 (LIM domain only 4)
- LOXL3 (lysyl oxidase like 3)
- LRP5 (LDL receptor related protein 5)
- LRP6 (LDL receptor related protein 6)
- NODAL (nodal growth differentiation factor)
- PRICKLE1 (prickle planar cell polarity protein 1)
- PTF1A (pancreas specific transcription factor, 1a)
- SMO (smoothened, frizzled class receptor)
- TGFB2 (transforming growth factor beta 2)
- TGFBR1 (transforming growth factor beta receptor 1)
- TGFBR2 (transforming growth factor beta receptor 2)
- TGFBR2L (transforming growth factor beta receptor 2 like)
- TIE1 (tyrosine kinase with immunoglobulin like and EGF like domains 1)
- WNT7A (Wnt family member 7A)
- WNT7B (Wnt family member 7B)

Genes annotated directly: involved in, IBA (19):
- LAMC1 (laminin subunit gamma 1)
- LAMA2 (laminin subunit alpha 2)
- LAMC3 (laminin subunit gamma 3)
- LAMA5 (laminin subunit alpha 5)
- NTN4 (netrin 4)
- NR5A1 (nuclear receptor subfamily 5 group A member 1)
- A0A8V0ZAN4
- NR5A2 (nuclear receptor subfamily 5 group A member 2)
- NTN3 (netrin 1)
- LOC101748153 (laminin subunit beta-2-like)
- LAMA4 (laminin subunit alpha 4)
- LAMA3 (laminin subunit alpha 3)
- LAMB4 (laminin subunit beta 4)
- LAMC2 (laminin subunit gamma 2)
- LAMB1 (laminin subunit beta 1)
- USH2A (usherin)
- LAMB2 (laminin, beta 2 (laminin S))
- NTN4L (netrin-4-like)
- LAMA1 (laminin subunit alpha 1)
